Organism: Homo sapiens
Source: miEAA, GO Annotations indirect mature

microRNAs (682):
hsa-let-7a-2-3p, hsa-let-7a-5p, hsa-let-7b-5p, hsa-let-7c-3p, hsa-let-7c-5p, hsa-let-7d-5p, hsa-let-7e-5p, hsa-let-7f-5p, hsa-let-7g-3p, hsa-let-7g-5p, hsa-let-7i-5p, hsa-miR-1-3p, hsa-miR-1-5p, hsa-miR-100-3p, hsa-miR-100-5p, hsa-miR-101-3p, hsa-miR-101-5p, hsa-miR-106a-3p, hsa-miR-106a-5p, hsa-miR-106b-5p, hsa-miR-107, hsa-miR-10a-5p, hsa-miR-1182, hsa-miR-1185-5p, hsa-miR-1193,
hsa-miR-1200, hsa-miR-1207-5p, hsa-miR-1208, hsa-miR-122-5p, hsa-miR-1224-5p, hsa-miR-1225-3p, hsa-miR-1227-3p, hsa-miR-122b-3p, hsa-miR-1237-5p, hsa-miR-124-3p, hsa-miR-1245b-5p, hsa-miR-1246, hsa-miR-1250-3p, hsa-miR-1252-3p, hsa-miR-1253, hsa-miR-1257, hsa-miR-125a-3p, hsa-miR-125a-5p, hsa-miR-125b-5p, hsa-miR-126-3p, hsa-miR-126-5p, hsa-miR-1261, hsa-miR-1266-5p, hsa-miR-1276, hsa-miR-1277-5p,
hsa-miR-1279, hsa-miR-129-5p, hsa-miR-1290, hsa-miR-1292-5p, hsa-miR-1293, hsa-miR-1296-3p, hsa-miR-1296-5p, hsa-miR-1297, hsa-miR-1304-3p, hsa-miR-1304-5p, hsa-miR-1305, hsa-miR-130a-3p, hsa-miR-130b-3p, hsa-miR-130b-5p, hsa-miR-132-3p, hsa-miR-1324, hsa-miR-133a-3p, hsa-miR-134-5p, hsa-miR-139-5p, hsa-miR-140-5p, hsa-miR-141-3p, hsa-miR-141-5p, hsa-miR-142-3p, hsa-miR-142-5p, hsa-miR-143-3p,
hsa-miR-144-3p, hsa-miR-145-5p, hsa-miR-1468-3p, hsa-miR-146a-3p, hsa-miR-146b-3p, hsa-miR-147a, hsa-miR-150-5p, hsa-miR-155-5p, hsa-miR-15a-5p, hsa-miR-15b-5p, hsa-miR-16-1-3p, hsa-miR-16-5p, hsa-miR-17-5p, hsa-miR-181a-5p, hsa-miR-181b-2-3p, hsa-miR-181b-3p, hsa-miR-181b-5p, hsa-miR-181c-5p, hsa-miR-181d-5p, hsa-miR-182-5p, hsa-miR-1827, hsa-miR-184, hsa-miR-185-5p, hsa-miR-186-5p, hsa-miR-18a-3p,
hsa-miR-1909-3p, hsa-miR-190a-3p, hsa-miR-1911-5p, hsa-miR-1914-3p, hsa-miR-1915-5p, hsa-miR-192-5p, hsa-miR-195-5p, hsa-miR-196a-5p, hsa-miR-196b-5p, hsa-miR-1972, hsa-miR-1976, hsa-miR-199a-3p, hsa-miR-199a-5p, hsa-miR-199b-5p, hsa-miR-19a-3p, hsa-miR-19a-5p, hsa-miR-19b-1-5p, hsa-miR-19b-2-5p, hsa-miR-19b-3p, hsa-miR-200a-3p, hsa-miR-200b-3p, hsa-miR-200c-3p, hsa-miR-202-5p, hsa-miR-203a-3p, hsa-miR-203a-5p,
hsa-miR-205-3p, hsa-miR-205-5p, hsa-miR-206, hsa-miR-20a-5p, hsa-miR-20b-5p, hsa-miR-21-3p, hsa-miR-21-5p, hsa-miR-210-3p, hsa-miR-211-3p, hsa-miR-2110, hsa-miR-215-5p, hsa-miR-216b-3p, hsa-miR-221-3p, hsa-miR-23a-5p, hsa-miR-23b-5p, hsa-miR-24-3p, hsa-miR-25-3p, hsa-miR-26a-5p, hsa-miR-26b-5p, hsa-miR-27b-3p, hsa-miR-296-5p, hsa-miR-297, hsa-miR-299-3p, hsa-miR-29a-3p, hsa-miR-29b-2-5p,
hsa-miR-29b-3p, hsa-miR-29c-3p, hsa-miR-300, hsa-miR-301a-3p, hsa-miR-301a-5p, hsa-miR-301b-3p, hsa-miR-301b-5p, hsa-miR-302c-5p, hsa-miR-302d-3p, hsa-miR-30a-5p, hsa-miR-3115, hsa-miR-3120-5p, hsa-miR-3121-5p, hsa-miR-3122, hsa-miR-3123, hsa-miR-3124-3p, hsa-miR-3125, hsa-miR-3126-5p, hsa-miR-3136-5p, hsa-miR-3142, hsa-miR-3148, hsa-miR-3150b-3p, hsa-miR-3151-5p, hsa-miR-3153, hsa-miR-3157-5p,
hsa-miR-3160-5p, hsa-miR-3163, hsa-miR-3165, hsa-miR-3167, hsa-miR-3175, hsa-miR-3179, hsa-miR-3184-5p, hsa-miR-3185, hsa-miR-3187-3p, hsa-miR-3191-5p, hsa-miR-32-5p, hsa-miR-3202, hsa-miR-320a-3p, hsa-miR-323a-3p, hsa-miR-328-5p, hsa-miR-329-3p, hsa-miR-330-3p, hsa-miR-331-3p, hsa-miR-335-3p, hsa-miR-335-5p, hsa-miR-337-3p, hsa-miR-33a-5p, hsa-miR-340-5p, hsa-miR-342-3p, hsa-miR-34a-5p,
hsa-miR-34b-3p, hsa-miR-3605-5p, hsa-miR-3609, hsa-miR-361-5p, hsa-miR-3612, hsa-miR-3613-3p, hsa-miR-3616-3p, hsa-miR-3617-5p, hsa-miR-362-3p, hsa-miR-3620-3p, hsa-miR-3622b-5p, hsa-miR-363-3p, hsa-miR-363-5p, hsa-miR-3646, hsa-miR-3659, hsa-miR-3662, hsa-miR-3665, hsa-miR-3666, hsa-miR-3667-3p, hsa-miR-367-3p, hsa-miR-3679-5p, hsa-miR-3680-3p, hsa-miR-3689d, hsa-miR-369-3p, hsa-miR-372-3p,
hsa-miR-373-3p, hsa-miR-374a-5p, hsa-miR-374b-3p, hsa-miR-374b-5p, hsa-miR-374c-5p, hsa-miR-375-3p, hsa-miR-376a-5p, hsa-miR-378a-3p, hsa-miR-381-3p, hsa-miR-382-3p, hsa-miR-382-5p, hsa-miR-383-5p, hsa-miR-3915, hsa-miR-3916, hsa-miR-3921, hsa-miR-3924, hsa-miR-3925-5p, hsa-miR-3927-3p, hsa-miR-3929, hsa-miR-3941, hsa-miR-3978, hsa-miR-410-3p, hsa-miR-412-3p, hsa-miR-421, hsa-miR-423-3p,
hsa-miR-423-5p, hsa-miR-424-5p, hsa-miR-4253, hsa-miR-4260, hsa-miR-4261, hsa-miR-4262, hsa-miR-4263, hsa-miR-4270, hsa-miR-4271, hsa-miR-4272, hsa-miR-4279, hsa-miR-4280, hsa-miR-4282, hsa-miR-429, hsa-miR-4295, hsa-miR-4304, hsa-miR-4306, hsa-miR-4311, hsa-miR-432-3p, hsa-miR-432-5p, hsa-miR-4324, hsa-miR-4325, hsa-miR-433-5p, hsa-miR-4420, hsa-miR-4427,
hsa-miR-4428, hsa-miR-4433a-3p, hsa-miR-4436a, hsa-miR-4439, hsa-miR-4440, hsa-miR-4441, hsa-miR-4443, hsa-miR-4446-5p, hsa-miR-4447, hsa-miR-4451, hsa-miR-4453, hsa-miR-4455, hsa-miR-4458, hsa-miR-4465, hsa-miR-4472, hsa-miR-4478, hsa-miR-4480, hsa-miR-4481, hsa-miR-4483, hsa-miR-4488, hsa-miR-4496, hsa-miR-4497, hsa-miR-4500, hsa-miR-450b-5p, hsa-miR-4510,
hsa-miR-4512, hsa-miR-4514, hsa-miR-4518, hsa-miR-451b, hsa-miR-4524a-5p, hsa-miR-4524b-3p, hsa-miR-4524b-5p, hsa-miR-4529-5p, hsa-miR-4530, hsa-miR-4533, hsa-miR-4538, hsa-miR-454-3p, hsa-miR-455-5p, hsa-miR-4633-3p, hsa-miR-4635, hsa-miR-4639-3p, hsa-miR-4639-5p, hsa-miR-4640-5p, hsa-miR-4644, hsa-miR-4649-3p, hsa-miR-4649-5p, hsa-miR-4650-5p, hsa-miR-4653-5p, hsa-miR-4658, hsa-miR-4659a-3p,
hsa-miR-4659b-3p, hsa-miR-4662a-3p, hsa-miR-4668-5p, hsa-miR-4671-3p, hsa-miR-4678, hsa-miR-4680-3p, hsa-miR-4682, hsa-miR-4685-5p, hsa-miR-4686, hsa-miR-4688, hsa-miR-4689, hsa-miR-4692, hsa-miR-4693-3p, hsa-miR-4696, hsa-miR-4697-5p, hsa-miR-4699-3p, hsa-miR-4700-3p, hsa-miR-4709-3p, hsa-miR-4711-5p, hsa-miR-4716-3p, hsa-miR-4719, hsa-miR-4722-3p, hsa-miR-4722-5p, hsa-miR-4723-5p, hsa-miR-4725-3p,
hsa-miR-4726-5p, hsa-miR-4727-5p, hsa-miR-4729, hsa-miR-4733-3p, hsa-miR-4735-5p, hsa-miR-4736, hsa-miR-4742-3p, hsa-miR-4745-5p, hsa-miR-4747-5p, hsa-miR-4753-3p, hsa-miR-4755-5p, hsa-miR-4760-3p, hsa-miR-4762-3p, hsa-miR-4763-3p, hsa-miR-4768-3p, hsa-miR-4768-5p, hsa-miR-4769-3p, hsa-miR-4770, hsa-miR-4773, hsa-miR-4775, hsa-miR-4777-5p, hsa-miR-4783-5p, hsa-miR-4784, hsa-miR-4789-5p, hsa-miR-4796-3p,
hsa-miR-4797-5p, hsa-miR-4798-5p, hsa-miR-4802-3p, hsa-miR-484, hsa-miR-485-3p, hsa-miR-485-5p, hsa-miR-486-3p, hsa-miR-488-3p, hsa-miR-490-5p, hsa-miR-491-5p, hsa-miR-493-3p, hsa-miR-493-5p, hsa-miR-495-3p, hsa-miR-495-5p, hsa-miR-496, hsa-miR-497-5p, hsa-miR-498-5p, hsa-miR-4999-3p, hsa-miR-5000-3p, hsa-miR-5003-3p, hsa-miR-5006-3p, hsa-miR-5011-5p, hsa-miR-502-5p, hsa-miR-503-5p, hsa-miR-504-5p,
hsa-miR-505-3p, hsa-miR-505-5p, hsa-miR-507, hsa-miR-508-5p, hsa-miR-5093, hsa-miR-510-3p, hsa-miR-510-5p, hsa-miR-511-3p, hsa-miR-511-5p, hsa-miR-514a-3p, hsa-miR-514b-3p, hsa-miR-5187-3p, hsa-miR-5187-5p, hsa-miR-518d-5p, hsa-miR-518e-5p, hsa-miR-518f-5p, hsa-miR-5192, hsa-miR-5193, hsa-miR-5194, hsa-miR-5196-5p, hsa-miR-5197-3p, hsa-miR-519a-3p, hsa-miR-519a-5p, hsa-miR-519b-3p, hsa-miR-519b-5p,
hsa-miR-519c-3p, hsa-miR-519c-5p, hsa-miR-519d-3p, hsa-miR-520c-5p, hsa-miR-520d-5p, hsa-miR-520g-3p, hsa-miR-520g-5p, hsa-miR-520h, hsa-miR-522-5p, hsa-miR-523-5p, hsa-miR-524-5p, hsa-miR-526a-5p, hsa-miR-526b-3p, hsa-miR-526b-5p, hsa-miR-539-3p, hsa-miR-539-5p, hsa-miR-541-3p, hsa-miR-543, hsa-miR-544a, hsa-miR-544b, hsa-miR-545-3p, hsa-miR-548a-3p, hsa-miR-548ag, hsa-miR-548ah-5p, hsa-miR-548ai,
hsa-miR-548aj-5p, hsa-miR-548an, hsa-miR-548ar-3p, hsa-miR-548at-5p, hsa-miR-548aw, hsa-miR-548az-3p, hsa-miR-548ba, hsa-miR-548c-3p, hsa-miR-548e-3p, hsa-miR-548f-3p, hsa-miR-548f-5p, hsa-miR-548g-5p, hsa-miR-548l, hsa-miR-548n, hsa-miR-548p, hsa-miR-548x-5p, hsa-miR-550b-2-5p, hsa-miR-557, hsa-miR-5571-5p, hsa-miR-5580-3p, hsa-miR-5582-3p, hsa-miR-5584-5p, hsa-miR-5585-5p, hsa-miR-5589-3p, hsa-miR-5590-3p,
hsa-miR-5590-5p, hsa-miR-564, hsa-miR-567, hsa-miR-568, hsa-miR-5680, hsa-miR-5681a, hsa-miR-5681b, hsa-miR-5682, hsa-miR-5688, hsa-miR-5692a, hsa-miR-5692b, hsa-miR-5692c, hsa-miR-5694, hsa-miR-5696, hsa-miR-5698, hsa-miR-570-3p, hsa-miR-570-5p, hsa-miR-5700, hsa-miR-574-5p, hsa-miR-576-5p, hsa-miR-579-3p, hsa-miR-582-5p, hsa-miR-583, hsa-miR-585-5p, hsa-miR-586,
hsa-miR-589-3p, hsa-miR-590-3p, hsa-miR-595, hsa-miR-596, hsa-miR-598-3p, hsa-miR-598-5p, hsa-miR-603, hsa-miR-604, hsa-miR-6077, hsa-miR-6079, hsa-miR-6088, hsa-miR-6124, hsa-miR-6127, hsa-miR-6129, hsa-miR-613, hsa-miR-6130, hsa-miR-6132, hsa-miR-6133, hsa-miR-615-3p, hsa-miR-619-3p, hsa-miR-624-3p, hsa-miR-625-5p, hsa-miR-629-3p, hsa-miR-633, hsa-miR-634,
hsa-miR-641, hsa-miR-642a-5p, hsa-miR-646, hsa-miR-647, hsa-miR-648, hsa-miR-650, hsa-miR-6500-5p, hsa-miR-6504-3p, hsa-miR-6505-5p, hsa-miR-6508-5p, hsa-miR-651-5p, hsa-miR-6512-5p, hsa-miR-6513-3p, hsa-miR-6515-5p, hsa-miR-653-3p, hsa-miR-653-5p, hsa-miR-654-5p, hsa-miR-655-3p, hsa-miR-659-3p, hsa-miR-660-3p, hsa-miR-664a-3p, hsa-miR-664b-3p, hsa-miR-665, hsa-miR-670-5p, hsa-miR-6721-5p,
hsa-miR-6722-3p, hsa-miR-6727-3p, hsa-miR-6728-5p, hsa-miR-6729-5p, hsa-miR-6730-5p, hsa-miR-6731-5p, hsa-miR-6732-3p, hsa-miR-6733-5p, hsa-miR-6734-5p, hsa-miR-6738-5p, hsa-miR-6739-5p, hsa-miR-6740-5p, hsa-miR-6742-5p, hsa-miR-6743-5p, hsa-miR-6745, hsa-miR-6747-3p, hsa-miR-6748-5p, hsa-miR-6754-5p, hsa-miR-6756-5p, hsa-miR-6758-5p, hsa-miR-6759-5p, hsa-miR-6760-3p, hsa-miR-6760-5p, hsa-miR-6762-3p, hsa-miR-6762-5p,
hsa-miR-6765-5p, hsa-miR-6766-5p, hsa-miR-6768-5p, hsa-miR-6769a-5p, hsa-miR-6769b-5p, hsa-miR-6776-3p, hsa-miR-6780b-5p, hsa-miR-6790-5p, hsa-miR-6791-3p, hsa-miR-6792-5p, hsa-miR-6793-5p, hsa-miR-6794-3p, hsa-miR-6794-5p, hsa-miR-6795-5p, hsa-miR-6796-3p, hsa-miR-6796-5p, hsa-miR-6802-3p, hsa-miR-6804-5p, hsa-miR-6808-5p, hsa-miR-6809-3p, hsa-miR-6817-3p, hsa-miR-6817-5p, hsa-miR-6828-3p, hsa-miR-6829-3p, hsa-miR-6830-3p,
hsa-miR-6831-5p, hsa-miR-6832-5p, hsa-miR-6833-3p, hsa-miR-6836-5p, hsa-miR-6837-5p, hsa-miR-6838-5p, hsa-miR-6841-3p, hsa-miR-6842-3p, hsa-miR-6845-5p, hsa-miR-6846-5p, hsa-miR-6848-5p, hsa-miR-6849-3p, hsa-miR-6851-5p, hsa-miR-6856-5p, hsa-miR-6858-5p, hsa-miR-6859-5p, hsa-miR-6862-5p, hsa-miR-6865-3p, hsa-miR-6867-5p, hsa-miR-6869-5p, hsa-miR-6870-3p, hsa-miR-6870-5p, hsa-miR-6871-3p, hsa-miR-6873-3p, hsa-miR-6873-5p,
hsa-miR-6874-5p, hsa-miR-6875-3p, hsa-miR-6875-5p, hsa-miR-6880-5p, hsa-miR-6882-5p, hsa-miR-6884-5p, hsa-miR-6885-5p, hsa-miR-6887-5p, hsa-miR-6888-3p, hsa-miR-6893-5p, hsa-miR-6895-5p, hsa-miR-7-1-3p, hsa-miR-7-2-3p, hsa-miR-7-5p, hsa-miR-7109-5p, hsa-miR-7110-3p, hsa-miR-7111-5p, hsa-miR-7112-3p, hsa-miR-7113-5p, hsa-miR-7159-5p, hsa-miR-7160-5p, hsa-miR-718, hsa-miR-7515, hsa-miR-766-5p, hsa-miR-767-3p,
hsa-miR-769-5p, hsa-miR-7702, hsa-miR-7703, hsa-miR-7844-5p, hsa-miR-7847-3p, hsa-miR-7851-3p, hsa-miR-7856-5p, hsa-miR-8055, hsa-miR-8066, hsa-miR-8067, hsa-miR-8081, hsa-miR-8084, hsa-miR-8085, hsa-miR-8088, hsa-miR-8485, hsa-miR-876-5p, hsa-miR-890, hsa-miR-891b, hsa-miR-9-5p, hsa-miR-92a-3p, hsa-miR-92b-3p, hsa-miR-93-5p, hsa-miR-940, hsa-miR-942-3p, hsa-miR-942-5p,
hsa-miR-943, hsa-miR-95-5p, hsa-miR-9500, hsa-miR-98-5p, hsa-miR-99a-3p, hsa-miR-99a-5p, hsa-miR-99b-3p

microRNA set: positive regulation of protein autophosphorylation (GO:0031954)
